Organism: Homo sapiens
Source: Harmonizome dataset HMDB Metabolites of Enzymes
Set type: metabolite
Association: protein-metabolite associations by manual literature curation
Measurement: association by literature curation

Genes (34):
LIPA, PNPLA3, APOA1, APOE, CES1, LIPF, APOC3, CD36, DGAT2, LIPG, LPL, APOB, CPT2, CETP, MOGAT1, MGLL, P4HB, PLB1, PNLIPRP1, CPT1A, PNPLA4, LIPE, SLC27A1, LIPC, DGAT1,
MOGAT2, CEL, APOA5, CPT1B, MTTP, MOGAT3, APOA4, PNLIPRP2, PNLIP

Gene set: TG(20:1(11Z)/14:1(9Z)/20:3n6)
Link: http://www.hmdb.ca/metabolites/HMDB50440
